Organism: Danio rerio
Source: Gene Ontology annotations
Aspect: biological process
Evidence codes: IMP mutant phenotype; ISS sequence or structural similarity

Genes annotated directly (4):
- ctdnep1a: involved in, ISS
- ctdnep1b: involved in, ISS
- reep3b (receptor accessory protein 3b): involved in, ISS
- vrk1 (VRK serine/threonine kinase 1): acts upstream of or within, IMP PMID:37429068

Further genes annotated to more specific terms (11):
chmp4bb, chmp7, tmpoa, bmb, chmp5b, chmp2a, banf1, chmp4ba, chmp6b, spast, tor1

GO term: nuclear envelope organization
A process that is carried out at the cellular level which results in the assembly, arrangement of constituent parts, or disassembly of the nuclear envelope.
Identifier: GO:0006998
Synonyms: nuclear envelope organisation
Parent terms: is a membrane organization; part of nucleus organization; part of endomembrane system organization
Child terms with annotated genes: nuclear membrane organization (12)
